Organism: Homo sapiens
Source: GTRD 20.06 (part 2 of 9)
Method: at least one ChIP-seq meta-cluster of the factor in the promoter, -1000 to +100 bp from the transcription start site

Bound genes, continued:
U2SURP, ENSG00000254064, CMTR2, LINC02870, MT-ND1, MAGEF1, B3GALT4, RAPGEF5, DYNC1H1, XPOT, TAB1, SMC6, ENSG00000216523, AL606468.1, ENSG00000264943, RNU6-1017P, RPL13A, GIRGL, SHFL, HES1, RGS4, MTNR1B, MYO1F, ENSG00000274256, MIS18A-AS1,
LSM2, AC006450.2, UQCR11, SH3TC2, CISH, PAXIP1, ZMIZ1-AS1, AC111194.1, SUPT5H, LMBRD1, UCHL3, C1R, CCK, NEXN, GYG2, ENSG00000270766, VTRNA1-3, BTBD7, PRKG1-AS1, AC127002.2, SNRNP35, THOC2, KCNA10, FECH, ENSG00000272269,
ENSG00000279283, AC083836.1, ZNF503, ZFYVE1, CRAMP1, ZRANB2-DT, TCAF1, CDCA2, STAB1, USP47, CCDC140, COL17A1, FES, ZNF346, NFS1, CDH8, ENSG00000233858, FBXL2, ENSG00000280053, LOC124900407, PKNOX2, TRIM59, AC010761.6, AC106037.3, ENSG00000238138,
SEC24C, MSLNL, AL031665.2, PCMTD2, ITFG1, TUBB8, ENSG00000279861, AC100791.2, KNOP1, TIMELESS, LOC100421173, ENSG00000254270, BCAS2, DLEU2, ZC4H2, KIF25, AL356489.1, ZDHHC20P1, ENSG00000281641, ENSG00000255231, PTPN20, UPRT, STAT3, AATBC, GYPB,
EMP2, ENSG00000283693, ENSG00000233820, NAPSA, CEROX1, CDYL2, SLC22A17, LRCH3, SLCO5A1, LOC124900228, TNFRSF14, ENSG00000235486, LOC124900247, AC005225.2, ZNF670-ZNF695, RPL19P8, PSMA1, ENSG00000248458, GPX5, LOC124900236, MIR6816, ENSG00000236015, SAMD3, MAPKAPK3, PADI1,
AC009686.1, ENSG00000261348, HES6, AKR1D1, GNS, ALDH1A3-AS1, WT1-AS, AP005328.1, MIR4492, LOC93429, AC011369.1, CTNS, KCNK1, HSD17B12, AC013403.2, LMBR1, PIDD1, PJA1, EMC4, ENSG00000272663, SLC25A44, TGFB2, ENSG00000178882, SLC7A6OS, COL27A1,
NUP98, CEMP1, ANGPTL4, AC233992.3, FOXO4, AC130343.2, ENSG00000218868, MCM3AP-AS1, AL049597.2, FGFR4, UBXN11, CLASP2, ENSG00000273137, ENSG00000250716, AC003986.2, DRC9, CCDC63, FAM163A, SPTBN4, RPL7L1, AC060766.6, SS18, CNGA3, AC010327.5, IPPK,
IPCEF1, CAD, TAMM41, ZNF710, ENSG00000271253, ZNF862, SPART, AL136295.2, MOV10L1, SH2B1, ENSG00000231300, PCNT, CLDN14-AS1, DYNC2I1, CERS6, AAAS, RNF183, ENSG00000242759, DNER, LMOD1, TFAM, JAK3, OTULIN-DT, RPL21P26, ENSG00000236827,
AC083906.3, ATP6V0E2-AS1, UBE2Q2, TMEM129, EFCAB3, NLN, ENSG00000279454, ARMCX5-GPRASP2, ENSG00000235081, KRT77, MIR4441, CSRNP2, PHACTR4, ENSG00000249741, WDR33, CSMD1, FAM110A, TRIM41, DEK, FP565171.1, BUD13-DT, ENSG00000181741, PITPNC1, APCS, RHBDF1,
PSMD8, ENSG00000270316, ENSG00000224936, NEK8, ERAL1, TFAP2B, ATP8B4, TMED1, ENSG00000280139, CTDP1, CINP, MIR4316, ENSG00000258168, HEG1, SVIL-AS1, ENSG00000239828, ARHGEF12, CST9L, ENSG00000230681, FAM120A, CFL1P1, FAM234B, CCNB2, ENSG00000239809, FGFR3,
METTL24, PP12613, CDC34, CCDC60, ENSG00000280304, OAZ2, ENSG00000266989, MT-TE, PGLS-DT, JCAD, ENSG00000230154, RXYLT1, ENSG00000224614, ENSG00000124593, OTUD4, RNLS, RBAK, AC106858.1, CCDC47, MTF1, AC026461.3, SLC16A5, LRRC28, ENSG00000125385, ZNF778,
CIMIP6, ENSG00000237557, CD300LF, ENSG00000271889, AHDC1, ENSG00000228292, RANBP2, GSTM3, SMAD9, ZNF329, PLCH2, RPPH1-2P, SNX17, ENSG00000243038, RAB17-DT, ENSG00000266188, H4C11, H3P19, SLC67A2, NCOA1, ARHGEF7-AS2, SLC7A9, PEX39, PDXDC1, ENSG00000226386,
EWSR1, SYBU, TMEM98, TMED9, TMEM101, HADHA, CAMK4, AC007879.4, FAM50A, ENSG00000260657, TIAM2, UNC13D, EPHA3, RNA5SP34, ANKUB1, ENSG00000119812, ZSWIM2, SEC16A, COPS6, ENSG00000228393, TRBV20-1, TXNL4A, PSMA6P3, ANK2, INPP4A,
EPB41L4B, ADAM24P, EBLN3P, GMCL1, RPS18, CCDC174, UPF3B, ENSG00000254013, CRYBG1, MIAT, MOSPD2, NUP153, MIR548O, CYLD, AL109930.1, MED22, AC004637.1, ARF5, RB1-DT, CLDND2, MRPS17, AC008878.3, ZFAND5, NPHP3-ACAD11, TAF2,
BACC1, DUSP3, ENSG00000249516, TOR3A, STMN1, ITIH4, ENSG00000221879, ENSG00000265469, RRP9, KCNIP2, ATP5F1E, ENSG00000270874, GGA2, METTL9, TIAM1-AS1, SNX29P2, PMAIP1, CBX4, MTRF1L, AL592071.1, COQ3, RN7SKP76, NEGR1, DEPDC7, MED26,
LINC02532, ENSG00000274864, COX7A2, SLC18A2, LINC01143, RRBP1, GOSR2, CRISP2, KLHL2, KRTAP19-5, AL162391.1, TOP2A, TSNAX-DT, HELLS, ENSG00000283679, AC009336.1, ENSG00000270204, ARFGAP3, OR7E103P, ENSG00000224063, PEX6, ATP1B3, LOC124906712, ZPLD2P, EIF2AK4,
AQP10, ENSG00000273677, ADAD2-AS1, PIGT, JUN, ENSG00000279425, ENSG00000234709, AC119677.1, ENSG00000273062, PITPNA-AS1, DIAPH1, RRP12, ZNF14, EGFR-AS1, PLOD2, DACT3-AS1, AC104564.2, PLTP, AP001157.1, PITPNM1, TAF8, IARS1, NRARP, KIAA2013P1, CD276,
USP48, MIR4505, HYKK, ENSG00000250377, LTBR, FRMD3, TMEM230, CFAP298-TCP10L, TOPBP1, SPAST, SREBF1, HNRNPAB, MARK2, TXNDC2, STK4, ENSG00000232633, ARMH3, SPDYE3, DNTTIP1, ENSG00000258493, MYOM2, EFHB, FURIN, ROBO1, LOC730338,
MIR4690, CARD8, ENSG00000274322, ENSG00000254553, RHOQ-AS1, ABHD13, ATP1B1, MGST2, NKD1, DLX4, C3orf80, ENSG00000225156, RCC2-AS1, ENSG00000282836, MDS2, MAP3K11, TMEM43, SAFB2, SLC23A2, SPINK4, ZDHHC13, DCXR-DT, B3GNT3, NID2, SLC25A37,
ENSG00000186369, HCG15, DLX2, PDZD7, REEP6, TBATA, CATSPERH, AC024651.2, CAMKV, APOBEC3C, OLFM3, CTDSP1, NATD1, ZNF708, LOC105376588, DNAJC21, RNF126, POLG2, LOC100422263, PAFAH1B3, CCDC83, XRRA1, ENSG00000259358, TRIO, WDR45,
C1orf198, MIR4706, ENSG00000267173, PCF11, ENSG00000259709, AC087362.2, OXR1, ENSG00000256196, COX6A1, PLAAT1, FPGT, DFFB, ENSG00000237804, TRAF7, MAPK8IP3-AS1, USP7, ENSG00000258982, SUMO2, ENSG00000230331, SLFN12, ENSG00000256128, MIR6747, RNU7-61P, DDX19A, NT5E,
ACSL6, ST8SIA1, WDR74, TNFAIP2, SRD5A3, ENSG00000283403, ARL6IP4, ENSG00000259676, GLIPR1L1, AC117394.2, THBS2, AC068987.2, DIPK1B, DDX27, ENSG00000280417, HSPA12A, POC1B-GALNT4, LAMA4, LOC124900375, KIR3DX1, ITPRID2, NAB1P1, ENSG00000279691, DAGLA, BCL11A,
LINC00682, AP005273.1, ENSG00000227722, GJA3, P2RY11, RPP25, RPL17P46, BABAM2, LINC00536, DCP2, CR1L, TMX1, CEBPG, TMEM233, ENSG00000230353, ENSG00000235563, LGALS9, SERINC2, RNA5SP79, LINC01410, SLC17A2, FTCD, USHBP1, PER2, SGCZ,
MEOX1, LINC02352, TTC39B, P2RX5, SYNPO2, P2RX7, LINC02720, ATG9B, TRBV4-1, TBC1D8, SLC35A1, UBE2Z, LOC105370047, LHX2-AS1, CKAP5, GJA5, NRBP1, LINC01093, MXD4, STX18, ERP44, ENSG00000256852, SPESP1, MAG, SMAP2,
SLC8B1, SCYL3, EFHD1, RNF144A, LINC01962, ENSG00000224078, ACTR6, CSTF1, GFOD3P, ENSG00000260357, KCNIP3, ENSG00000185641, S100A2, LINC01541, TMEM156, MGAT4B, LRP4-AS1, ENSG00000279198, DENND5A, CCDC150, AHSA2P, AP000721.2, GCKR, AGAP2-AS1, FMOD,
SBDS, PEAK1, PPHLN1, ENSG00000231525, ENSG00000103200, ENSG00000279437, AL121906.1, GLCCI1, MIR4453HG, ZNF285, ST8SIA4, TCF4, RNU6-1152P, DNAAF19, MATN3, AC012456.1, CYP2A7, ENSG00000254929, STOML2, BRD7, MPP1, ENSG00000274709, RPL36P7, WRN, IGLV3-12,
SNX16, FAM111A-DT, ATP13A2, SLC35E2B, TEX9, CSPP1, NDUFV2, AC106745.1, POLR3GL, AC011840.2, LRRC3B, ENSG00000203321, ENSG00000237004, ENSG00000279119, MIR4734, AL451164.1, RBMS1, ACSM2B, MFSD2B, PPP3CB-AS1, RBM33, ENSG00000223488, TUBB8P3, CD3D, TMEM134,
KLF13, VWA5A, XKR4-AS1, METTL18, TAP1, RNA5SP174, ZNF230, OCEL1, SDHAF1, AL353581.1, ENSG00000256637, ENSG00000277469, WEE2-AS1, CYB561D1, AC011595.2, TNNI3, ENSG00000228175, ZNF689, MIR7151, AC091151.1, ALG10, PPP1R1C, GTF3C5, LOC730668, LINC00574,
MIS12, GLT8D1, LINC01637, AP005264.1, AC020900.1, PREP, CCDC126, ATP5ME, MAP1LC3A, AC016257.1, NCBP2AS2, GNPAT, TMEM237, MIR5087, B3GALT5-AS1, ENTPD1-AS1, ENSG00000230832, AGXT2, LPCAT3, FLT3, AVEN, ENSG00000265614, METAP1, ABCD4, AP2A1,
AP005329.3, LRRC71, TP53TG1, LOC101929538, CACYBP, LINC01011, ENSG00000226329, MIR300, MRAS, ENSG00000225264, CNOT11, SATB1, SNORA16A, CSNK1D, ADIPOQ, ZNF766, ENSG00000240995, CXXC5, ENSG00000224829, PRKCD, AC009743.1, ATF2, ZFYVE9, METTL5P4, KAZALD1,
PAPOLB, DELEC1, KRT7-AS, RNU6-1055P, CPM, HNRNPK, SNHG31, DUTP7, PSME2P3, HIGD1A, BCKDHB, LINC00276, MPIG6B, MIR4457, KPNB1, RPL7AP51, ATF7, CNOT2, SUGP2, PROSER2-AS1, LINC01775, CLCN5, KNL1, AC243571.2, PRMT2IP,
CALCOCO2, RN7SL621P, CUEDC1, SCML2, AL356859.1, AC027307.3, AC025048.1, XRCC5, RPL7A, RNF145, OLFML2B, APOC1, SYP, CES2, PHF23, IL13, VDAC3, RPL23AP41, WNT2B, AC037450.1, RAB11B-AS1, PGBD2, ENSG00000141979, TPI1, ATP2A1,
GDPD4, MMP19, SLC25A43, PRKAR2B, LRRC37A5P, JAM2, PLPPR2, NUP50, PGCKA1, TMEM161B, ZNF286A, LINC02749, ALDH6A1, ANKRD16, LOC100420066, DEFB127, RWDD3-DT, UFM1, RNF141, GLYATL1-AS1, AC007563.2, TBX1, ITPRIPL2, STK38L, CYB561D2,
PSPC1, ENSG00000227205, ENSG00000254633, ENSG00000229658, ZNF70, ENSG00000271075, SARNP, C14orf132, IQGAP3, EIF3D, ENSG00000226604, KLHL24, APTX, CDC25C, CSF1, MATN1-AS1, ZER1, LBR, TUBB4B, RN7SK, CSF1R, KLF10, TEX22, AC079949.1, C8orf76,
PMVK, MISO1, TRAPPC8, MIPEP, KRT7, NOMO1, ENSG00000280305, ENSG00000269476, ENSG00000257074, SF3B3, ST8SIA2, CBX3, MKX, AC087388.1, SLC25A3, ENSG00000274259, AC245041.2, GFER, SQSTM1, RPS10P30, PTPRN, KLHL4, ZNF623, BEST4, AC008060.2,
GLRX2, YBX3, AC011518.1, LGALS8, MGME1, BCR, RBPMS, ENSG00000231764, LRRC47, AL596087.3, TUBA4B, ARHGAP9, SRC, LINC01426, ENSG00000253618, RO60, ATP8A1, PRKCQ-AS1, LRWD1, RN7SL745P, NCOR1, SLC50A1, CCDC184, XNDC1N, ENSG00000278045,
FASTK, ENSG00000239899, NCR1, IL27, RN7SKP153, VKORC1, PARGP1, Z99572.1, LINC00968, MILR1, ZIC2, AC097724.1, MIR624, RAD51, GORASP2, UBE2V1P4, PFKFB4, DNAJC11, POLR3D, RNU6-92P, NPAS1, TNIK, SLC71A2, LOC105372066, BMP1,
GMFB, ENSG00000274606, CALM2, GPR158, ITPR2, AC092142.2, SLC16A3, LOC124902826, C1orf35, BCL7B, CCDC91, RN7SL214P, HBQ1, MIR4430, ZNF213, ENSG00000259848, PIM1, SLC6A9, AL137024.1, ZFAND3, KRI1, CASTOR1, B3GNT4, GMFG, BRK1,
CLTCL1, PPT1, DBT, PPP2CA, SLC30A9, RNU7-63P, AC002310.2, ENSG00000267598, MYADM, RNA5SP448, EIF5A, ACTMAP, NSMCE1-DT, CALM3, RNVU1-2A, ABCF2, ADI1, CFAP74, ENSG00000225670, KRT18P67, JUNB, COX7C, MAPK8IP1, SPIN2A, OSGEPL1-AS1,
AC012508.1, PELO, ACACB, AP001094.1, RAVER2, GPR39, ENSG00000233246, SLC25A16, ENSG00000215006, ENSG00000273812, TRIR, RBM46-AS1, LOC105374910, ZNF501, AC019118.2, ENSG00000261202, GID4, OFD1, RNF19A, LDAF1, ENSG00000267417, MTCYBP31, NVL, CCDC86, ENSG00000223559,
ZDHHC2, KPNA2, AC135782.3, ZNF516, AC006372.2, GPX1, DKK2, MRPL51, RILP, ACAD9, SAP30-DT, DCTN2, IL27RA, ENSG00000226747, PPP1R9A-AS1, AC016229.2, CREBZF, TSTD1, BSDC1, ENSG00000267852, CCM2L, RN7SL65P, ZNF98, DNAJC14, ENSG00000267282,
TULP4, TMEM214, ENSG00000230718, GVINP2, MIR4999, GRK3-AS1, ENSG00000234259, SUMO1, ZNF443, ENSG00000279910, CEP43, ACAT2, RPS6P14, GTSE1-DT, SPEN-AS1, SOX6, LINC01020, FDXACB1, CCDC43, AC090844.2, PCDHAC1, LOC124901220, MARCHF3, FOXJ1, CCDC13-AS1,
TFB2MP1, ENSG00000258674, BRICD5, ENSG00000259235, SNORA74D, KLHL11, TCEANC, ANKRD55-AS1, CCDC93, LIX1L, ENSG00000264834, LINC02454, LOC105379327, GREB1, AK5, AL356652.1, ACVR1C, UGDH, AC024619.2, RACGAP1, ENSG00000249514, HNF1A, SPRYD3, RN7SL556P, SEMA5A,
MCM7, ENSG00000278630, ENSG00000274637, LIN37, UCHL1, SPARC, BOLA2P3, ENSG00000279989, RN7SL760P, ENSG00000250061, RFWD3, FAM170B-AS1, ENSG00000256372, ENSG00000277737, AKAP8, AC007996.1, FZD5, SERPINB8, MTHFD2L, TENT5B, UBE2Q2P13, AMN1-AS1, ENSG00000234721, LRBA, FGFRL1,
ENSG00000258215, AC008406.3, GALNT14, AHCY, AC093072.1, AC011933.2, CFAP99, AKIRIN2, GTF2B, ENSG00000249590, ZFP82, TSEN2, ENSG00000266953, SEMA6D, RPL34P27, MIR3616, STAP2, LOC389602, KRT19, AC003102.1, ITGB4, USP10, DSP, ENSG00000223774, ENSG00000238287,
CENPW, ALPK3, ANXA8, TMEM63B, ENSG00000264000, KAT2B, ENSG00000169253, ENSG00000262708, RFTN1, PRKG2-AS1, CTBP1, AL136131.3, WDR38, PMF1-BGLAP, PLPP6, ENSG00000265028, ZBTB46, DPCD, DHX9, ENSG00000275693, AL133551.1, EOLA1, TREML2, AP001972.4, TMEM80,
ZNF444, SSR1, AC074031.1, ZNF626, IFT54, ADH5P3, ENSG00000227513, NDC1, LINC02774, ENSG00000197692, LOC101927588, CLK4, BCL9L, HSPB1, GRID2, RNU6-42P, SUSD2, ATP6V1C2, AL355297.3, CREBRF, ASH1L, RPL21P129, AC021979.2, CNTN2, TRIM27,
RN7SL521P, NIT2, HACD3, ESM1, PARP6, ENSG00000255045, IRF7, RPL21P123, PARP11, ENSG00000271202, PHACTR2, NDUFB1, DTX3L, TBC1D10B, PPARGC1B, TBC1D22A, IGF2R, TMPRSS5, NEFL, TXNRD2, ENSG00000203362, KCTD20, RNPC3-DT, LINC02165, AL122125.1,
CBX6, ENSG00000237053, ENSG00000253383, CEP290, LINC00687, DDX1, ENSG00000231480, GLOD4, GRIN1, AC073283.2, TRIM68, BOP1, LINC01305, MIR193A, MIR5692C2, ADORA2A-AS1, TMC5, ENSG00000236437, RNU6-1237P, IQCF1, TLCD4, KRIT1, SDHB, ENSG00000254610, ENSG00000280190,
AC009570.1, P2RX2, MGAT4D, FMNL2, INKA2-AS1, PIM2, ENSG00000269786, C1QTNF3, ENSG00000267299, SSNA1, SH2B3, MYO1D, GRIK4, ARL15, TCP11L1, SIRLNT, RNU5E-6P, SPAG16, ENSG00000228065, ENSG00000234336, AP001781.1, HEPHL1, RNVU1-6, CDHR1, CZIB,
AC008877.1, HCN4, ENSG00000226064, EDIL3-DT, ENSG00000256720, AC079305.1, TRIM58, TBKBP1, AC104777.1, PIAS2, ENSG00000283695, PMS2, RNU6-169P, RN7SL525P, MTAP, RNA5SP485, LPCAT1, ENSG00000232104, FBXW4, ENSG00000228404, POLR1H, LINC00491, ECT2L, ROCK1, SCPEP1,
OBI1, POLR3C, NCBP2, RPL27, SMPD4, MAPK1IP1L, DIPK2A, ENSG00000251131, MIR4293, STARD10, STEAP1, LOC101928796, MIR3936HG, CATSPERG, ZNF804A, ANKRD28, MFF-DT, SMARCC1, FASTKD4, AC027801.1, AREL1, LINC03095, CECR2, LRRC45, ENSG00000236021,
PLCD1, SESTD1, KIF20A, ZNF431, SVBP, ACIN1, LNX1-AS2, NDUFA7, TXLNG, DNAAF8, ENSG00000279132, CARNMT1, DHH-AS1, VCL, RCAN3, GCSH, BRCA1, KBTBD11, BCL3, TUT1, ALOXE3, STMND1, ENTPD4, AC084082.1, KRTAP13-5P,
CD99P1, UBTFL6, ARID1B, AL390719.2, RASAL2, HNRNPUL1, SEC14L5, SLC66A1LP, PAX7, EEF1AKMT3, SHLD3, MDH2, ENSG00000226239, LINC02299, ENSG00000224764, SMS, ARHGEF38, RNU6-798P, INTS1, ZNF747, CDC42EP1, DNAJA1, UPF1, RPL32P3, ENSG00000253549,
ZNF785, AVL9, SAA2, MCF2L2, OR4K3, ENSG00000220804, SUCLG2-DT, ITPA, ARHGAP1, ATP13A4, ASTILCS, IGLV1-36, KIFAP3, ENSG00000237301, ZNF205, UFSP1, SCAI, RNU6-485P, RPL5P21, SNORD54, UNC5D, AC087164.1, EXTL2, RN7SL734P, TNFRSF1B,
VLDLR-AS1, MIR6731, IL6ST-DT, LINC02499, AL162713.1, LOC100131496, SRGAP3-AS4, UBA52, METTL25, LINC01287, RBBP6, AC012368.1, RNU6-702P, LRRC37A17P, PEX13, ECE1, CA8, ENSG00000267676, KTN1, ENSG00000242073, GCC1, RNU6-1069P, TMEM165, AP001625.1, SOX2-OT,
GOLGA2, CHL1, MIR4290, AL645941.1, AC108449.1, MBOAT7, ENSG00000205976, GTF2E1, ENSG00000260795, MYLIP, TIGD4, WDR36, OSTC, ZCCHC17, SLC25A22, TRMT10B, DNAJB11, POLR3K, DCDC2, ZC3H18, ENSG00000225947, ENSG00000224669, PDHB, MIR153-2, ENSG00000235182,
POU5F1P4, HDAC7, CFAP52, MYO1B, CDADC1, AZIN2, DPM3, RN7SL42P, TRBV23OR9-2, GAR1, RPL35A, CASC2, TOMM20L, ACTG1P25, ENSG00000235892, PTPN13, MOCS2-DT, TSC22D1, PIGG, ENSG00000267618, TARBP2, ENSG00000215158, STAM-DT, RN7SL865P, ZBTB44-DT,
GJB6, WDR11, NUDT3, COPE, REL, THBS4-AS1, AP001160.2, MAP4K3-DT, ENSG00000251015, CALML4, ENSG00000262481, ENSG00000239517, NR2F2-AS1, CRYGEP, SNRPB, KHDRBS3, AC074044.1, SLC40A1, ENSG00000217314, NDST4, ENSG00000230185, AGFG2, AC099811.5, CBLN2, AC124067.4,
LOC100419293, ENSG00000240063, TRNT1, CTXND1, ENSG00000234382, RGS2, AC044802.2, HMGN1, TGDS, CASP10, MYOT, ATP6V0A1, AC008763.1, DERL3, DNAJB6, ZNF502, CNOT1, PREX1, MTARC1, SRSF11, MIR3681HG, FLJ33534, ENSG00000228293, RAB35, DMPK,
FOXC1, AC004882.2, HIGD1AP8, PITPNM2, ENSG00000267001, AC025257.1, DUSP8, BNIP3P11, ENSG00000259867, HNRNPLL, AC007993.2, AC005041.3, FAM217B, NUBP2, DHRS13, ENSG00000230849, ACOT9, PRKCZ-DT, ARPC1B, RN7SL473P, ZNF559-ZNF177, CSF3R, ENSG00000215067, KRTAP19-2, ENSG00000188223,
C2CD3, RGMA, AP005264.4, NDUFS8, TRHDE, APEH, MS4A3, ENSG00000272762, CHP1, ALDH1A1, MTUS1-DT, PRSS29P, ENSG00000268858, LINC01644, ENSG00000245768, TMEM18, GALM, LINC02175, LVRN, NCOA5, HOXB6, AC005154.4, BDNF, RHOT1, ZNF839,
AMD1, OSBP, ENSG00000252211, TNC, AC069185.1, LANCL1, NPAS2, MAFG, ENSG00000249421, GMPS, RNU7-11P, ENSG00000261514, LINC01625, FN3KRP, ENSG00000273155, ENSG00000248138, TMEM161A, AL392172.1, PCDHGB5, TTC16, PFAS, LINC01145, ENSG00000258633, GDPGP1, ENSG00000250244,
ENSG00000214875, DDX11, RGS6, KIAA0930, PAX1, ENSG00000267662, QTRT1, SERGEF, FBH1, ENSG00000254333, PDLIM1, ENSG00000213430, SNHG15, OR7E8P, RHBDF2, OPTN, EML2, EDDM3B, NDRG1, ENSG00000254134, MFAP2, TNFRSF8, MRPS18B, RPP14, ENSG00000246627,
ATL2, SNF8, ENSG00000257135, R3HDML-AS1, POLR2D, CALHM2, NEUROG2-AS1, ENSG00000266707, BX323046.1, PABPN1, ZBTB5, UNC13A, PRPF39, RNA5SP282, ENSG00000243193, ENSG00000235679, LOC107985789, AL021878.2, TRIM11, SNORD17, URI1, NEXN-AS1, RALGAPA2, POLRMT, EPHB4,
AC004233.3, BAZ2B, AC126175.2, GAB3, ZNF140, PPP6R2, RPS6KA5, HMGN1P9, SERBP1, MEF2C-AS2, LYN, ENSG00000270458, SVIL, LAMC1, AC233992.1, SEC23A, ZNF606, SLC28A2-AS1, ENSG00000258457, MIR153-1, SNORA61, CNTNAP2, ATP2A2, ENSG00000230425, SYAP1,
MIR5091, RNF167, KMT2A, C1orf50, TMEFF1, TRIM37, ENSG00000249012, AC010997.5, LRFN1, ISG15, PYCARD-AS1, ABCB1, ENSG00000279137, LTAP1, AC079447.1, AC010280.1, GABRE, DKFZP434A062, ENSG00000237163, ABHD14A-ACY1, STBD1, LINC01629, ENSG00000260173, ATP7B, CRTC3,
C2orf76, ENSG00000283549, IL15, ENSG00000271113, RNY4P3, SIRT4, ZNF7, FBXO39, HBEGF, ADH6, CAMKMT, EDC3, ENSG00000263311, RFX5, TRAK1, AP001271.1, RN7SL471P, HMGN1P5, AC135048.3, CARMIL2, COA5, ATP8A2, ENSG00000231566, ENSG00000241529, ZFP36L1,
SLC44A3-AS1, ENSG00000259047, ENSG00000250929, HSD17B6, AL353743.2, BACE1-AS, ENSG00000249947, RNVU1-18, ENSG00000179101, ENSG00000260031, MIR4530, NR3C2, TMEM266, FCRL5, CCDC85B, AC011455.1, ENSG00000230481, TLE2, EMP3, KRTAP3-1, LOC105377043, CROCCP3, TMEM11-DT, RNU6-951P, AL136181.1,
AP000944.1, ENSG00000233109, GRIA4, SNORA13, YWHAG, AL392046.1, ENSG00000250222, TRIAP1, LINC01679, KCNAB2, VTRNA1-1, RNU1-148P, LRCH4, ENSG00000236814, MYO9B, RFC2, NRDC, AP1M2, SLC1A5, ENSG00000255704, ENSG00000227363, ATAD2B, FBLN1, AQP8, AC092067.1,
ZFP69B, HYI, ATP4A, BTG4, AC004771.4, RBM19, PRP4K, ERAP1, AL592166.1, ENSG00000229989, ENSG00000196741, LINC02843, AOAH-IT1, MTDH, ROMO1, ENSG00000255198, ENSG00000225969, RNA5SP40, C6orf62, ENSG00000215165, ENAM, AAMDC, MIR3646, C14orf93, PPP3CA,
ENSG00000231703, MIR3678, RAD9B, NRG4, RNVU1-31, GMIP, ENSG00000270419, CDC37, CARMIL3, LYRM2, FSIP2, ATP6V1FP1, MIR548AU, RPS29, ENSG00000249282, ENSG00000275312, ENSG00000275038, ENSG00000228055, NR2C2, AP1B1, KIAA1191P2, SACM1L, ZNF618, H6PD, SLC19A2,
CHORDC1, METTL16, FZD8, MIR4466, ENSG00000270957, CHRM3-AS2, SLC35E1, KIF18B, LRP2BP, ENSG00000259493, PUS7L, PJA2, MCHR1, CCDC175, AC017100.1, AC026803.2, AK7, GIPC2, MIR6072, BRIX1P1, SRP14P3, TENM3, ZNF225, AL512604.3, ENSG00000248050,
SLC25A42, RNU6-933P, AC067930.1, KLRK1-AS1, MRPS35, SDK1-AS1, ENSG00000260101, PACSIN1, ENSG00000229401, IFITM1, PPP1CA, ENSG00000259984, ZBED3-AS1, DPY19L1, SNORD25, ENSG00000259171, CEACAM7, ZNF799, ENSG00000280040, CEP63, ARHGEF28, IFNA1, TLCD5, PSORS1C1, ZFYVE28,
PTGER3, ACAA1, ZFP62, SPRED2, STK25, CORO7-PAM16, MTND1P20, LINC02524, FANCG, PNPLA8, ENSG00000272104, NEAT1, NLRP4, MIR9-1, ENSG00000275756, ZFAS1, LINC01852, MAGIX, TMEM109-DT, ARHGAP10, PHRF1, AQP6, TGFB3, DCTN5, RNA5SP237,
PPP1R35, NFASC, TIRAP, DNAAF4, AGBL1, ENSG00000217159, SERP1, UAP1, LINC01486, ENSG00000253380, PRR4, ENSG00000261485, KIF1C, FAM241A, TSPOAP1-AS1, RNU6-913P, ENSG00000229652, HYAL4, ENSG00000224493, CST3, LOC101929488, ENSG00000217776, SIGLEC15, MIR449C, WNT7A,
HS6ST3, TTLL9, SYNE3, RNF44, FBXO28, ZNF706, PLOD1, RNA5SP433, ANKRD52, GNAO1, SEMA3F, OR7E122P, TOMM40L, IL12B, RPSAP31, LINC00467, TDRKH-AS1, ENSG00000259098, LOC124904687, INO80B, NEUROG3, SEMA4C, MICOS10, INO80B-WBP1, LMAN1L,
ZNF772, ENSG00000278408, FGF14-AS2, CFAP300, C19orf81, ZNF638, CDO1, ENSG00000268992, MIR559, ENSG00000279479, ENSG00000237166, ENSG00000258111, C21orf58, AC020910.5, WDFY3-AS2, CHD1L, ZNF462, SMARCD2, LOC100418768, TRMT1, CAMK2N2, LINC01108, AL162311.3, ASPHD2, RPL34P18,
FBXO6, AC012306.2, ISLR2-AS1, LOC122539214, ENSG00000267760, REXO2, TMEM71, ENSG00000235416, ENSG00000226036, NRP2, ALKBH5, RAMAC, ENSG00000259786, RAB5A, SUSD4, PCYT1A, VOPP1, PRORSD1P, RPL7P35, LRIF1, ACVR1B, SCAF8, FAHD1, METTL5, GBE1,
IL11, DHX16, CNTN4, MIR6500, DYNC2I2, ZNF195, COLGALT1, RASL11B, OVOS2P, PLA2G15, RPSAP16, CBX5, ILKAP, FUCA1, PHGDH, ENSG00000259137, ENSG00000266227, HAPLN3, NABP1, AL161785.2, RNU5E-9P, LINC01169, RNU6-1290P, ENSG00000248216, MTND5P19,
FBXO32, AF131215.2, RNU6-793P, PTPN23-DT, UBXN6, MIR4280, MIR3143, L3MBTL1, LHX9, POM121C, LINC02920, CEBPZ, TMEM184B, TMEM69, BMS1, VAT1L, USP39, GNG2, ENSG00000263934, ENSG00000064489, ENSG00000273217, NOTCH4, TCEANC2, CREG1, LINC02125,
AL162727.1, ZNF776, AC074327.1, PADI2, VPS4B, ENSG00000276784, SLC26A9, LGMN, PCDH15, MIR187, AL160408.4, IFRD2, LINC01511, VARS1, ATF7-NPFF, LZTS2, CHID1, MIR5192, RN7SKP226, SERTAD4, S100A7P1, RN7SL446P, CD1E, ARSG, UBE2C,
ENSG00000180071, SLAMF7, ENSG00000279768, COQ4, ENSG00000274934, EXOC6B, LINC02652, AC095057.2, SIM1, GPC3, CHTF8, ARL2BPP10, SNX22, FXYD3, NEK2, INIP, AC012531.1, PCGF2, ENSG00000213003, TMEM185A, RHOBTB3, KRT8P20, ENSG00000271232, RNU6-180P, ADPRHL1,
FAAP24, ZNF568, ENSG00000258741, UBOX5, OCIAD1, ENSG00000230690, ENSG00000232486, LOC100996660, HOXD12, ENSG00000235559, KRT8, ZBBX, RESP18, THOC6, THAP12, NANOS3, AL161937.1, MIER3, TFEC, CALB2, NOL6, TBX5-AS1, CSTPP1, THAP11, ENSG00000243368,
ENSG00000239552, LOC101927143, SMARCD1, FHL2, PIERCE1, GPR108, STN1, MAPK8IP2, CENPL, IPO5, POP4, LINC02247, RNY3P12, ENSG00000236514, GIHCG, LSS, ENSG00000236643, ENSG00000276089, SPTBN1, AK6P1, ENSG00000279444, SURF1, AC003087.1, PRADC1, LINC02901,
RRP1B, LINC00254, AP001160.3, WRNIP1, MIDEAS-AS1, MARF1, EDNRB, RNU6-418P, TNS1, LOC100131041, PLCXD3, C12orf43, ABCA15P, MBD1, ELOBP4, EN2-DT, AARS1, SLC10A7, CDHR2, HIP1, MTHFS, MC5R, AC102941.1, MRPS9, ZNF311,
MYL12A, RPL9P20, RALY, LCMT1-AS1, SCP2, SESN2, EEF1E1, SNRK, SEC23IP, H1-3, IHH, PISD, FAM174A-DT, ENSG00000241295, DECR2, AC005785.1, ENSG00000257802, LOC124900264, TOPORS, COQ7, SMCO4, KLK10, LOC124905176, AC127029.2, NCOA3,
MIR616, CCDC152, LOC100420116, ENSG00000233396, LINC02577, EEF1A2, ENSG00000232668, CPT1A, CRIP1, AP000894.3, GNAI2, RXFP1, EML3, P3H1, TIAM1, RANBP3, PDZPH1P, ZNF408, INSIG1, LOC100129434, ENSG00000271443, UBTD1, SMARCA4, ENSG00000276332, MTCO1P27,
MTCO3P2, LINC03022, ENSG00000267737, AL031674.1, ENSG00000264443, DARS2, SLU7, INTS10, PSMD13, LINC01003, ALG5, GPN2, SELENON, RECQL5, KLHDC8B, GPR35, RTN4IP1, ENSG00000237054, KCNC4, A2MP1, PRPS1, SIRPA, CLDN2, MT1E, SH3BP5-AS1,
LINC02282, ZNF316, BSX, ENSG00000262488, MTND5P1, UBN2, ENSG00000237419, ENSG00000279259, ADGRF3, SLAMF8, SKI, GLYCTK, ESCO2, CCN5, HSPE1P27, JOSD2, TTC23L, APP, ENSG00000233509, BTG2, COX18, LAP3, SLC7A5P1, SLC25A26, RAPGEFL1,
ENSG00000243675, LARP7, CD37, PGM5P2, HFM1, MIR4692, RGS12, TKFC, CWC27, PRKAB1-AS1, ALG1L5P, KLHL12, SDHD, FN1, CYP1B1-AS1, ENSG00000274397, ENSG00000235181, ADGB-DT, AC026688.2, UFL1, ARL5B, ENSG00000279524, HOMER1, GTSE1, ARVCF,
SLC25A25, ENSG00000234515, AL136172.1, AGPS-DT, LOC101926964, ENSG00000181355, ENSG00000248235, ENSG00000230530, ZBTB11, ERCC2, UGT1A6, DGKD, ATF6-DT, PRPF40B, ZMYND8, ITPRIP, NUP155, ENSG00000233225, PSME3IP1, RALGPS2, MS4A15, KCNC3, COQ6, ISG20, MYOCOS,
TM2D2, ZNF432, ENSG00000206549, MIR503, MATR3, FAM222A, LOC102546299, AC090617.1, TNFSF14, RFT1, ENSG00000254984, LOC105371240, AL445584.2, LOC100420839, HEBP1, ENSG00000254791, VCPKMT, ENSG00000225506, ALDH7A1, PYURF, LOC105376805, RN7SL557P, SCN9A, VAMP2, KRT18P7,
SPATS2, ZNF518A, ENSG00000256825, BAIAP2L1, ASAH2B, CBR3-AS1, C19orf47, KIAA2013, CRNKL1, AC093523.1, ENSG00000214297, GUSBP1, ENSG00000254215, TCIRG1, MAP7D1, ENSG00000274520, ENSG00000255033, SGO2, MGAM, ENSG00000271855, POLDIP2, TMED7, ENSG00000223841, MIR3939, FBXO47,
FANK1, ENSG00000282278, ELK4, CHCT1, SLCO4C1, GPR160, ENSG00000204637, LINC00517, COX10, RNU7-93P, POLR2L, COMMD9, ENSG00000233902, AP005262.2, COPS3, NSL1, ENSG00000224086, ABCG4, SPATA20, MAP2K5, ENSG00000256248, AP001626.1, AL049612.1, ENSG00000257129, GPR107,
GNL1, NOP56, TPST1, FFAR4, ENSG00000271138, ZNF830, ANKAR, RNA5SP432, TMC5-AS1, CXCL5, KIF17, CBLN1, TIMP3, CDCP1, ENSG00000250474, ENSG00000159239, AKAP17A, ENSG00000273796, ENSG00000215440, THOC1, KPNA1, TAL1, AC125613.1, THBS3-AS1, MAFTRR,
CPED1, ABCE1, MIR539, SNX21, YPEL5, PLPP4, LSM5, TGFB1, ENSG00000248799, C17orf100, QPCTL, PSMC6, ODF1, H2BC16P, SLC6A4, PXDN, AC010761.2, ASAP3, LARP7P1, NRF1, ZC3H7A, CUL1, ENSG00000256030, LINC00543, TMEM115,
GOT1, CTNNA1-AS1, SPRYD4, ADIRF, ENSG00000280414, ZNF829, ENSG00000234784, RAB8A, FXYD1, MIR10B, SYCN, AC022113.1, AC135166.1, CTAGE1, AL158211.3, PITHD1, BICDL1, HS3ST5, TXNL1P1, BIRC7, SUMO2P12, JAGN1, GOLGB1, AC079949.2, ADGRG1,
OLMALINC, NUDT15, IRF3, SPR, PNOC, AP2A2, RPS5, ADH5, IPO8, PFDN1, EPIST, BAHD1, CKMT2-AS1, PRDM15, LINC02018, ASNSD1, CASP6, ADAMTS18, EIF3M, SELENOO, ARID3B, FHIP2A, ADGRL2, ADCY7, DAZAP2,
RAB17, ENSG00000256100, ENSG00000270437, U2AF2, PCCA, ZFP64, PRDX4, ENSG00000231980, EIF3K, TMED5, NUDC, VIP, AIF1L, GTF3C4, ENSG00000266844, AL162231.2, CPLANE2, MFGE8, CSNK2A2, RAI1, DBF4, AL080276.2, ATP5PO, AL139288.1, AC139493.2

Factor: RNF2 (ring finger protein 2)
